Organism: Canis lupus familiaris
Source: Gene Ontology annotations
Aspect: molecular function
Evidence codes: IBA biological aspect of ancestor; IEA electronic annotation

Genes annotated directly (3):
- PUS10: enables, IEA; IBA
- TRUB1: enables, IEA
- TRUB2: enables, IEA

GO term: tRNA pseudouridine(55) synthase activity
Catalysis of the reaction: uridine(55) in tRNA = pseudouridine(55) in tRNA.
Identifier: GO:0160148
Parent terms: is a tRNA pseudouridine synthase activity
